# allograft

Organism: Homo sapiens
Source: Harmonizome dataset GeneRIF Biological Term Annotations
Set type: biological term
Association: gene-biological term associations from literature-supported statements describing functions of genes
Measurement: association by literature curation

Genes (216):
ABCB1, ABCC2, ACE, ACKR1, ACKR2, ADAM19, ADIPOQ, ADIPOR1, AGT, AGTR1, AGTR2, AHSG, AIF1, ANGPT1, ANGPT2, APLN, APOA1, APOL1, AXL, BCR, BMP2, BMP7, C3, C4B, C5,
C5AR1, CASR, CAT, CAV1, CCL2, CCL20, CCL5, CCN2, CCR2, CCR5, CCR6, CD14, CD27, CD28, CD40LG, CD44, CD55, CD69, CD70, CD80, CD83, CD86, CDKN1A, CEACAM1, CFH,
CREBZF, CRP, CS, CST3, CTLA4, CX3CL1, CX3CR1, CXCL10, CXCL11, CXCL12, CXCL13, CXCL8, CXCL9, CXCR3, CXCR5, CYBA, CYP1A2, CYP2E1, CYP3A4, CYP3A5, DLL1, ENTPD1, EPHX2, F2, F5,
FABP1, FAS, FASLG, FCGR2A, FCN2, FGF23, FGL2, FMO3, FOXH1, FOXP3, GAS6, GC, GCH1, GNB3, GNLY, GPX1, GSK3B, GSTM1, GSTP1, GSTT1, GZMB, HAMP, HGF, HIF1A, HJV,
HLA-C, HLA-DQB1, HLA-DRA, HLA-DRB1, HLA-G, HMOX1, HPSE, HSPA1A, HSPB1, HSPD1, HSPG2, ICAM1, ICOS, IDO1, IFI16, IFNG, IGF1, IL10, IL11, IL15, IL17A, IL17F, IL18, IL1B, IL1RN,
IL2, IL23R, IL2RA, IL33R, IL4, IL6, IL9, IMPDH2, ITGB1, ITGB3, JUN, KITLG, KLRK1, KRT7, LCN2, LEP, LILRB4, MAPK7, MARK2, MASP2, MBL2, MERTK, MICA, MIR146A, MIR155,
MIR196A2, MIR30A, MIR499A, MIRLET7C, MMP2, MMP9, MS4A1, MT1A, MTHFR, MUC16, MX1, MYO18A, NFKB1, NOS2, NOS3, NPPB, NTN1, PARP1, PARVG, PDGFB, PDGFD, PLA2G7, PLAU, PLAUR, POSTN,
PRF1, PRKCZ, PROC, PTGS2, PTPN22, PTX3, RETN, RNF41, RNLS, SDC1, SERPINA3, SERPINE1, SFTPD, SLC30A8, SLC5A5, SOCS1, SPP1, STAT4, TCF7L2, TGFB1, TGFBR1, TGFBR2, TGM2, TIMP3, TLR2,
TLR4, TNF, TNFRSF4, TNFRSF8, TNFRSF9, TNFSF13B, TNFSF4, TP53, TYRO3, UGT1A9, VASH1, VCAM1, VDR, VEGFA, VKORC1, VWF
